Organism: Homo sapiens
Source: KEA3, KinomeScan library
Content: kinases bound by a drug in KINOMEscan assays

Kinases bound (93):
- RIOK2 (RIO kinase 2)
- MP2K4
- VGFR2
- CLK3 (CDC like kinase 3)
- GSK3A (glycogen synthase kinase 3 alpha)
- JAK2 (Janus kinase 2)
- TAOK1 (TAO kinase 1)
- CLK2 (CDC like kinase 2)
- FLT3 (fms related receptor tyrosine kinase 3)
- PIK3C2G (phosphatidylinositol-4-phosphate 3-kinase catalytic subunit type 2 gamma)
- ERBB2 (erb-b2 receptor tyrosine kinase 2)
- ACVRL1 (activin A receptor like type 1)
- CDKL1 (cyclin dependent kinase like 1)
- JAK1 (Janus kinase 1)
- MAP3K7 (mitogen-activated protein kinase kinase kinase 7)
- CSNK2A2 (casein kinase 2 alpha 2)
- SRPK1 (SRSF protein kinase 1)
- PIK3CG (phosphatidylinositol-4,5-bisphosphate 3-kinase catalytic subunit gamma)
- CDK15 (cyclin dependent kinase 15)
- ACVR2B (activin A receptor type 2B)
- CIT (citron rho-interacting serine/threonine kinase)
- DYRK2 (dual specificity tyrosine phosphorylation regulated kinase 2)
- HIPK3 (homeodomain interacting protein kinase 3)
- GAK (cyclin G associated kinase)
- MAPK15 (mitogen-activated protein kinase 15)
- CAMK2B (calcium/calmodulin dependent protein kinase II beta)
- CDKL5 (cyclin dependent kinase like 5)
- NUAK1 (NUAK family kinase 1)
- TXK (TXK tyrosine kinase)
- MK09
- PIK3CA (phosphatidylinositol-4,5-bisphosphate 3-kinase catalytic subunit alpha)
- EGFR (epidermal growth factor receptor)
- BTK (Bruton tyrosine kinase)
- TTK (TTK protein kinase)
- MAP4K2 (mitogen-activated protein kinase kinase kinase kinase 2)
- ERN1 (endoplasmic reticulum to nucleus signaling 1)
- ABL1 (ABL proto-oncogene 1, non-receptor tyrosine kinase)
- CLK4 (CDC like kinase 4)
- TNIK (TRAF2 and NCK interacting kinase)
- MP2K3
- CDK7 (cyclin dependent kinase 7)
- KIT (KIT proto-oncogene, receptor tyrosine kinase)
- CLK1 (CDC like kinase 1)
- ERBB4 (erb-b2 receptor tyrosine kinase 4)
- CSNK1D (casein kinase 1 delta)
- LRRK2 (leucine rich repeat kinase 2)
- MKNK1 (MAPK interacting serine/threonine kinase 1)
- CSNK2A1 (casein kinase 2 alpha 1)
- BMX (BMX non-receptor tyrosine kinase)
- PKNB
- JAK3 (Janus kinase 3)
- IRAK1 (interleukin 1 receptor associated kinase 1)
- PI4KB (phosphatidylinositol 4-kinase beta)
- DYRK1A (dual specificity tyrosine phosphorylation regulated kinase 1A)
- MKNK2 (MAPK interacting serine/threonine kinase 2)
- CDKL3 (cyclin dependent kinase like 3)
- PGFRB
- PIM3 (Pim-3 proto-oncogene, serine/threonine kinase)
- MP2K7
- PI42C
- ZAP70 (zeta chain of T cell receptor associated protein kinase 70)
- TAOK3 (TAO kinase 3)
- MINK1 (misshapen like kinase 1)
- PIK3CD (phosphatidylinositol-4,5-bisphosphate 3-kinase catalytic subunit delta)
- MAPK8 (mitogen-activated protein kinase 8)
- ITK (IL2 inducible T cell kinase)
- CDKL2 (cyclin dependent kinase like 2)
- TEC (tec protein tyrosine kinase)
- MELK (maternal embryonic leucine zipper kinase)
- MTOR (mechanistic target of rapamycin kinase)
- DYRK1B (dual specificity tyrosine phosphorylation regulated kinase 1B)
- HIPK2 (homeodomain interacting protein kinase 2)
- MP2K5
- TYK2 (tyrosine kinase 2)
- PGFRA
- AAK1 (AP2 associated kinase 1)
- PIP5K1A (phosphatidylinositol-4-phosphate 5-kinase type 1 alpha)
- ACVR1 (activin A receptor type 1)
- RIOK3 (RIO kinase 3)
- IRAK3 (interleukin 1 receptor associated kinase 3)
- MAP3K20 (mitogen-activated protein kinase kinase kinase 20)
- BLK (BLK proto-oncogene, Src family tyrosine kinase)
- CAMK2A (calcium/calmodulin dependent protein kinase II alpha)
- PIP5K1C (phosphatidylinositol-4-phosphate 5-kinase type 1 gamma)
- CAMK2G (calcium/calmodulin dependent protein kinase II gamma)
- PFCDPK1
- CAMKK2 (calcium/calmodulin dependent protein kinase kinase 2)
- MAPK10 (mitogen-activated protein kinase 10)
- MAP3K19 (mitogen-activated protein kinase kinase kinase 19)
- KCC2D
- NUAK2 (NUAK family kinase 2)
- IRAK4 (interleukin 1 receptor associated kinase 4)
- BMPR1B (bone morphogenetic protein receptor type 1B)

Set: QL-X-138
